Lupus nephritis
Homo sapiens, Human Phenotype Ontology gene annotations

Lupus nephritis is a type of glomerulonephritis that constitutes one of the most severe organ manifestations of systemic lupus erythematosus. Lupus nephritis is subclassified in six distinct classes, that represent different manifestations and severities of renal involvement and guide the therapeutic management.

Identifier: HP:0033726
Parent terms: is a Glomerulonephritis

Genes with this phenotype in their diseases (33):
- BANK1 (B cell scaffold protein with ankyrin repeats 1): Systemic lupus erythematosus (ORPHA:536, frequent)
- BLK (BLK proto-oncogene, Src family tyrosine kinase): Systemic lupus erythematosus (ORPHA:536, frequent)
- C4A (complement C4A (Chido/Rodgers blood group)): Systemic lupus erythematosus (ORPHA:536, frequent)
- C4B (complement C4B (Chido/Rodgers blood group)): Systemic lupus erythematosus (ORPHA:536, frequent)
- CR2 (complement C3d receptor 2): Systemic lupus erythematosus (ORPHA:536, frequent)
- CTLA4 (cytotoxic T-lymphocyte associated protein 4): Systemic lupus erythematosus (ORPHA:536, frequent)
- DNASE1 (deoxyribonuclease 1): systemic lupus erythematosus (OMIM:152700, 700/1827); Systemic lupus erythematosus (ORPHA:536, frequent)
- DNASE1L3 (deoxyribonuclease 1L3): autosomal systemic lupus erythematosus type 16 (OMIM:614420, 11/17)
- ETS1 (ETS proto-oncogene 1, transcription factor): Systemic lupus erythematosus (ORPHA:536, frequent)
- FCGR2A (Fc gamma receptor IIa): systemic lupus erythematosus (OMIM:152700, 700/1827)
- FCGR2B (Fc gamma receptor IIb): systemic lupus erythematosus (OMIM:152700, 700/1827); Systemic lupus erythematosus (ORPHA:536, frequent)
- FCGR3B (Fc gamma receptor IIIb): Systemic lupus erythematosus (ORPHA:536, frequent)
- HLA-DRB1 (major histocompatibility complex, class II, DR beta 1): Systemic lupus erythematosus (ORPHA:536, frequent)
- IGHG1 (immunoglobulin heavy constant gamma 1 (G1m marker)): Systemic lupus erythematosus (ORPHA:536, frequent)
- IL10 (interleukin 10): Systemic lupus erythematosus (ORPHA:536, frequent)
- IRAK1 (interleukin 1 receptor associated kinase 1): Systemic lupus erythematosus (ORPHA:536, frequent)
- IRF5 (interferon regulatory factor 5): Systemic lupus erythematosus (ORPHA:536, frequent)
- ITGAM (integrin subunit alpha M): Systemic lupus erythematosus (ORPHA:536, frequent)
- JAZF1 (JAZF zinc finger 1): Systemic lupus erythematosus (ORPHA:536, frequent)
- KIAA0319L (KIAA0319 like): Systemic lupus erythematosus (ORPHA:536, frequent)
- MECP2 (methyl-CpG binding protein 2): Systemic lupus erythematosus (ORPHA:536, frequent)
- PDCD1 (programmed cell death 1): Systemic lupus erythematosus (ORPHA:536, frequent)
- PLD4 (phospholipase D family member 4): Systemic Lupus Erythematosus 18 (OMIM:621369, 4/4)
- PTPN22 (protein tyrosine phosphatase non-receptor type 22): Systemic lupus erythematosus (ORPHA:536, frequent)
- PXK (PX domain containing serine/threonine kinase like): Systemic lupus erythematosus (ORPHA:536, frequent)
- SPP1 (secreted phosphoprotein 1): Systemic lupus erythematosus (ORPHA:536, frequent)
- STAT4 (signal transducer and activator of transcription 4): Systemic lupus erythematosus (ORPHA:536, frequent)
- TLR7 (toll like receptor 7): Systemic lupus erythematosus (ORPHA:536, frequent)
- TNFAIP3 (TNF alpha induced protein 3): Systemic lupus erythematosus (ORPHA:536, frequent)
- TNFSF4 (TNF superfamily member 4): Systemic lupus erythematosus (ORPHA:536, frequent)
- TNIP1 (TNFAIP3 interacting protein 1): Systemic lupus erythematosus (ORPHA:536, frequent)
- TREX1 (three prime repair exonuclease 1): systemic lupus erythematosus (OMIM:152700, 700/1827); Systemic lupus erythematosus (ORPHA:536, frequent)
- UBE2L3 (ubiquitin conjugating enzyme E2 L3): Systemic lupus erythematosus (ORPHA:536, frequent)
